Organism: Homo sapiens
Source: Rat Genome Database disease ontology annotations
Evidence codes: IAGP association of genotype and phenotype; ISO sequence orthology

Genes annotated directly (6):
- MMP9 (matrix metallopeptidase 9): ISO PMID:23079570
- HMOX1 (heme oxygenase 1): treatment, ISO PMID:22921918
- KIT (KIT proto-oncogene, receptor tyrosine kinase): treatment, ISO PMID:30852906
- NOS3 (nitric oxide synthase 3): treatment, ISO PMID:30852906
- TUBB3 (tubulin beta 3 class III): IAGP from ClinVar PMID:25741868
- MIR222 (microRNA 222): treatment, ISO PMID:30852906

Further genes annotated to more specific terms (35):
- ACTG1 (actin gamma 1)
- ACTG2 (actin gamma 2, smooth muscle)
- CHD8 (chromodomain helicase DNA binding protein 8)
- CHRM3 (cholinergic receptor muscarinic 3)
- CLMP (CXADR like cell adhesion molecule)
- ERBB3 (erb-b2 receptor tyrosine kinase 3)
- FLNA (filamin A)
- FOXRED1 (FAD dependent oxidoreductase domain containing 1)
- GUCY2C (guanylate cyclase 2C)
- HFE (homeostatic iron regulator)
- KAT6A (lysine acetyltransferase 6A)
- KCNA1 (potassium voltage-gated channel subfamily A member 1)
- L1CAM (L1 cell adhesion molecule)
- LMOD1 (leiomodin 1)
- LOC130067861
- LOC130067862
- MOCS2 (molybdenum cofactor synthesis 2)
- MT-TW (mitochondrially encoded tRNA tryptophan)
- MYH11 (myosin heavy chain 11)
- MYL9 (myosin light chain 9)
- MYLK (myosin light chain kinase)
- NCAPH2 (non-SMC condensin II complex subunit H2)
- NUP35 (nucleoporin 35)
- POLG (DNA polymerase gamma, catalytic subunit)
- PTEN (phosphatase and tensin homolog)
- RAD21 (RAD21 cohesin complex component)
- RB1 (RB transcriptional corepressor 1)
- RRM2B (ribonucleotide reductase regulatory TP53 inducible subunit M2B)
- SCO2 (synthesis of cytochrome C oxidase 2)
- SGO1 (shugoshin 1)
- SLC6A14 (solute carrier family 6 member 14)
- SPRY2 (sprouty RTK signaling antagonist 2)
- TFAP2B (transcription factor AP-2 beta)
- TLX2 (T cell leukemia homeobox 2)
- TYMP (thymidine phosphorylase)

Disease: ileus
A condition caused by the lack of intestinal PERISTALSIS or INTESTINAL MOTILITY without any mechanical obstruction. This interference of the flow of INTESTINAL CONTENTS often leads to INTESTINAL OBSTRUCTION. Ileus may be classified into postoperative, inflammatory, metabolic, neurogenic, and drug-induced.
Identifier: DOID:8440
Synonyms: ileus of intestine
Parent terms: is a intestinal obstruction
Child terms with annotated genes: intestinal pseudo-obstruction (30); paralytic ileus (1); Meconium Ileus (4)
